Disease: congenital lactase deficiency
Species: Drosophila melanogaster
Database: Alliance of Genome Resources disease annotations
Description: A carbohydrate metabolic disorder characterized by watery diarrhea in infants fed with breast milk or other lactose-containing formulas that has material basis in homozygous or compound heterozygous mutation in LCT on chromosome 2q21.3.
Identifier: DOID:0111646
Synonyms: CLD; congenital alactasia; congenital alactasia syndrome; congenital lactose intolerance; congenital lactose malabsorption; disaccharide Intolerance II
Parent terms: is a autosomal recessive disease; is a physical disorder; is a carbohydrate metabolic disorder
Evidence codes: IEA electronic annotation

Associated genes (1):
- CG9701 (uncharacterized protein): implicated via orthology, IEA based on LCT (Hsa)
